Organism: Homo sapiens
Source: HGNC gene groups

Members (6):
- IFT22 (intraflagellar transport 22)
- IFT27 (intraflagellar transport 27)
- RABL2A (RAB, member of RAS oncogene family like 2A)
- RABL2B (RAB, member of RAS oncogene family like 2B)
- RABL3 (RAB, member of RAS oncogene family like 3)
- RABL6 (RAB, member RAS oncogene family like 6)

Gene group: RAB like GTPases (RABL)
Identifier: HGNC group 394
Parent terms: subgroup of Ras small GTPase superfamily
